Organism: Saccharomyces cerevisiae S288C
Source: Gene Ontology annotations
Aspect: molecular function
Evidence codes: IMP mutant phenotype; TAS traceable author statement

Genes annotated directly (15):
- HXT1 (hexose transporter HXT1): enables, TAS PMID:10618490
- HXT10 (hexose transporter HXT10): enables, IMP PMID:10618490
- HXT11 (hexose transporter HXT11): enables, IMP PMID:10618490
- HXT13 (hexose transporter HXT13): enables, IMP PMID:10618490
- HXT15 (hexose transporter HXT15): enables, IMP PMID:10618490
- HXT16 (hexose transporter HXT16): enables, IMP PMID:10618490
- HXT17 (hexose transporter HXT17): enables, IMP PMID:10618490
- HXT2 (hexose transporter HXT2): enables, TAS PMID:10618490
- HXT3 (hexose transporter HXT3): enables, TAS PMID:10618490
- HXT4 (hexose transporter HXT4): enables, TAS PMID:10618490
- HXT5 (hexose transporter HXT5): enables, IMP PMID:10618490
- HXT6 (hexose transporter HXT6): enables, TAS PMID:10618490
- HXT7 (hexose transporter HXT7): enables, TAS PMID:10618490
- HXT8 (hexose transporter HXT8): enables, IMP PMID:10618490
- HXT9 (hexose transporter HXT9): enables, IMP PMID:10618490

GO term: mannose transmembrane transporter activity
Enables the transfer of mannose from one side of a membrane to the other. Mannose is the aldohexose manno-hexose, the C-2 epimer of glucose. The D-(+)-form is widely distributed in mannans and hemicelluloses and is of major importance in the core oligosaccharide of N-linked oligosaccharides of glycoproteins.
Identifier: GO:0015578
Synonyms: mannose permease activity
Parent terms: is a hexose transmembrane transporter activity
